abnormal cementocyte lacunocanalicular system morphology
Mus musculus, Mouse Genome Informatics, Mammalian Phenotype annotations of single-gene genotypes

any structural anomaly of the osteocyte-like network of lacunae and canaliculi housing the cementocytes and their cytoplasmic processes within the cellular cementum; although cementocytes resemble osteocytes, they show profound differences in terms of dendrite number, lacunar shape, and canalicular network density, suggesting less communication between, to, and from cementocytes compared with osteocytes

Identifier: MP:0030549
Synonyms: abnormal cementocyte lacuno-canalicular system morphology
Parent terms: is a abnormal cellular cementum morphology
Child terms with annotated genes: abnormal cementocyte morphology (1); abnormal cementocyte lacuna morphology (1); abnormal cementocyte canaliculus morphology (1)

Genes whose perturbation gives this phenotype (1):
- Dmp1 (dentin matrix protein 1): Dmp1<tm1Mis>/Dmp1<tm1Mis> PMID:18573980
